Set: Mucopolysaccharidosis type 7 ORPHA:584
Species: Homo sapiens
Database: Enrichr library Orphanet Augmented 2021
Set type: genes associated with a disease
Resource: http://www.orphadata.org/

Genes (101):
ABHD14B, ADPGK, AGPAT2, AKR1A1, ALDH16A1, ALG3, APRT, ARAF, ARPC1B, ASL, ATP6AP1, AUP1, CDK5RAP3, CIB1, CLDN15, CLN3, CLN6, CNPY3, COASY, CTSA, CYB561D2, CYBC1, DDOST, DDX39A, DHRS4,
DNASE2, DNPEP, EDEM2, ERP29, FAM174C, GALK1, GGT1, GLYCTK, GMPPA, GPR108, GRN, GSTK1, GUSB, HEXA, HM13, HMG20B, IFI30, IGFLR1, KRTCAP2, LAMTOR2, LMAN2, LPCAT3, MAN2B1, METTL25B, MIF4GD,
MLX, MYDGF, NAGA, NAGLU, NEK8, NR1H3, NUDT22, OCEL1, ORAI1, P2RX4, PCK2, PHKG2, PIGT, PPP1CA, PPP4C, PRR13, PRR14, PSME1, PSME2, REEP4, RNPEP, SCAMP2, SDF2L1, SHKBP1, SIRT7,
SLC25A35, SLC29A3, SLC35H1, SLC50A1, SLC67A1, SLX1A, SPNS1, SSR2, SSR4, STXBP2, SUMF2, SURF1, SYNGR2, TCIRG1, TEN1, TEX264, THOC6, TMEM109, TMEM179B, TOR2A, TOR3A, TRAPPC6A, TTC31, TXNDC11, VAMP8,
ZDHHC12
